Organism: Caenorhabditis elegans
Source: WormBase phenotype annotations

Genes whose perturbation gives this phenotype (60):
- cap-1 (F-actin-capping protein subunit alpha): (RNAi) WBPaper00038381
- ccm-3 (Programmed cell death protein 10 homolog): (RNAi) WBPaper00038381
- cdk-1 (Cyclin-dependent kinase 1): (RNAi) WBPaper00038381
- copb-2 (putative coatomer subunit beta'): (RNAi) WBPaper00038381
- cyb-3 (G2/mitotic-specific cyclin-B3): (RNAi) WBPaper00038381
- dhc-1 (Dynein heavy chain, cytoplasmic): (RNAi) WBPaper00038381
- dyn-1 (Dynamin): (RNAi) WBPaper00038381
- efr-3 (Protein EFR3 homolog): (RNAi) WBPaper00038381
- erfa-1 (Eukaryotic peptide chain release factor subunit 1): (RNAi) WBPaper00038381
- fasn-1 (Fatty acid synthase): (RNAi) WBPaper00038381
- gck-1 (Germinal center kinase 1;non-specific serine/threonine protein kinase): (RNAi) WBPaper00038381
- gld-1 (Female germline-specific tumor suppressor gld-1): (RNAi) WBPaper00038381
- gld-2 (Poly(A) RNA polymerase gld-2;polynucleotide adenylyltransferase): (RNAi) WBPaper00038381
- hsp-1 (Heat shock protein hsp-1): (RNAi) WBPaper00038381
- ints-4 (Integrator complex subunit 4/Protein SIEL C-terminal Ig-like domain-containing protein): (RNAi) WBPaper00038381
- inx-14 (Innexin-14): (RNAi) WBPaper00038381
- K07F5.14 (NUC153 domain-containing protein): (RNAi) WBPaper00038381
- kin-19 (Casein kinase I isoform alpha): (RNAi) WBPaper00038381
- let-70 (Ubiquitin-conjugating enzyme E2 2): (RNAi) WBPaper00038381
- lin-41 (Protein lin-41): (RNAi) WBPaper00038381
- mog-7 (GCF C-terminal domain-containing protein): (RNAi) WBPaper00038381
- ned-8 (Ubiquitin-like protein NEDD8): (RNAi) WBPaper00038381
- noca-1 (Non-centrosomal microtubule array protein 1): (RNAi) WBPaper00038381
- npp-7 (RanBP2-type domain-containing protein): (RNAi) WBPaper00038381
- nud-1 (Nuclear migration protein nudC): (RNAi) WBPaper00038381
- paa-1 (putative serine/threonine-protein phosphatase PP2A regulatory subunit): (RNAi) WBPaper00038381
- pas-3 (Proteasome subunit alpha type-4): (RNAi) WBPaper00038381
- pas-4 (Proteasome subunit alpha type-7): (RNAi) WBPaper00038381
- pas-5 (Proteasome subunit alpha type-5): (RNAi) WBPaper00038381
- pas-6 (Proteasome subunit alpha type-1): (RNAi) WBPaper00038381
- pcf-11 (CID domain-containing protein;Polyadenylation and cleavage factor homolog 11): (RNAi) WBPaper00038381
- ppk-1 (PIPK domain-containing protein): (RNAi) WBPaper00038381
- puf-3 (PUM-HD domain-containing protein): (RNAi) WBPaper00038381
- rab-11.1 (Ras-related protein rab-11.1): (RNAi) WBPaper00038381
- ran-1 (GTP-binding nuclear protein ran-1): (RNAi) WBPaper00038381
- rbx-1 (RING-box protein 1): (RNAi) WBPaper00038381
- rike-1 (RING-type domain-containing protein): (RNAi) WBPaper00038381
- rpc-25 (DNA-directed RNA polymerase III subunit RPC8): (RNAi) WBPaper00038381
- rpn-6.1 (putative 26S proteasome regulatory subunit rpn-6.1): (RNAi) WBPaper00038381
- rps-24 (Small ribosomal subunit protein eS24): (RNAi) WBPaper00038381
- rpt-1 (26S proteasome regulatory subunit 7): (RNAi) WBPaper00038381
- rpt-3 (putative 26S proteasome regulatory subunit 6B): (RNAi) WBPaper00038381
- rpt-4 (putative 26S proteasome regulatory subunit 10B): (RNAi) WBPaper00038381
- sec-23 (Protein transport protein SEC23): (RNAi) WBPaper00038381
- sec-24.1 (Protein transport protein Sec24C): (RNAi) WBPaper00038381
- smgl-1 (Neuroblastoma-amplified sequence): (RNAi) WBPaper00038381
- szy-4 (Suppressor of ZYg-1): (RNAi) WBPaper00038381
- T07A9.14 (Small ribosomal subunit protein eS24): (RNAi) WBPaper00038381
- tads-1 (Replication termination factor 2): (RNAi) WBPaper00038381
- tba-1 (Tubulin alpha chain): (RNAi) WBPaper00038381
- tbg-1 (Tubulin gamma chain): (RNAi) WBPaper00038381
- teg-4 (Splicing factor 3B subunit 3): (RNAi) WBPaper00038381
- tln-1 (FERM domain-containing protein;I/LWEQ domain-containing protein;Talin central domain-containing protein): (RNAi) WBPaper00038381
- uba-1 (E1 ubiquitin-activating enzyme): (RNAi) WBPaper00038381
- ubq-1 (Ubiquitin-related): (RNAi) WBPaper00038381
- unc-32 (V-type proton ATPase 116 kDa subunit a 1): (RNAi) WBPaper00038381
- vha-12 (V-type proton ATPase subunit B 1): (RNAi) WBPaper00038381
- Y32G9B.1 (DUF148 domain-containing protein;Ntox28 domain-containing protein;STI1 domain-containing protein): (RNAi) WBPaper00038381
- Y51A2A.4 (uncharacterized protein): (RNAi) WBPaper00038381
- Y57E12AL.6 (uncharacterized protein): (RNAi) WBPaper00038381

Phenotype: germ cell compartment small
Germ cell compartments are smaller than that of control animals.
Identifier: WBPhenotype:0001974
Parent terms: is a germ cell compartment size variant
